Organism: Pseudomonas aeruginosa PAO1
Source: Gene Ontology annotations
Aspect: molecular function
Evidence codes: IEA electronic annotation; ISS sequence or structural similarity

Genes annotated directly (1):
- PA2215 (hypothetical protein): enables, IEA; ISS

GO term: L-lyxonate dehydratase activity
Catalysis of the reaction: L-lyxonate =2-dehydro-3-deoxy-L-arabinonate + H2O.
Identifier: GO:0140356
Parent terms: is a hydro-lyase activity
